abnormal dendritic stubby spine morphology
Mus musculus, Mouse Genome Informatics, Mammalian Phenotype annotations of single-gene genotypes

any structural anomaly of the dendritic spines that have a bulbous head but lack a thin neck; these are typically prominent in postnatal development

Identifier: MP:0020513
Parent terms: is a abnormal dendritic spine morphology

Genes whose perturbation gives this phenotype (4):
- Arhgap44 (Rho GTPase activating protein 44): Arhgap44<Gt(RRZ340)Byg>/Arhgap44<Gt(RRZ340)Byg> PMID:26969129
- Frmd5 (FERM domain containing 5): Frmd5<em#Yuw>/Frmd5<em#Yuw> PMID:38228891
- Myt1l (myelin transcription factor 1-like): Myt1l<em1Jdd>/Myt1l<+> PMID:34614421
- Nexmif (neurite extension and migration factor): Nexmif<tm1(KOMP)Wtsi>/Y PMID:31704787
